cellular response to bleomycin
Sus scrofa, Gene Ontology annotations

Any process that results in a change in state or activity of a cell (in terms of movement, secretion, enzyme production, gene expression, etc.) as a result of a bleomycin stimulus.

Identifier: GO:1904976
Parent terms: is a cellular response to nitrogen compound; is a cellular response to oxygen-containing compound; is a response to bleomycin
Aspect: biological process
Evidence codes: IEA electronic annotation

Genes annotated directly (2):
- DDX11 (DEAD/H-box helicase 11): involved in, IEA
- TIMELESS (timeless circadian regulator): involved in, IEA
